Organism: Homo sapiens
Source: CellMarker 2.0
Tissue: Nucleus pulposus
Condition: normal

Marker genes (3):
- NT5E (5'-nucleotidase ecto): reported as CD73; experiment (PMID 34825784)
- ITGB1 (integrin subunit beta 1): reported as CD29; experiment (PMID 34825784)
- CD44 (CD44 molecule (IN blood group)): experiment (PMID 34825784)

Cell type: Mesenchymal stem cell, Nucleus pulposus
Cell Ontology: CL:0000134
Papers: Single-Cell Transcriptome Profiling Reveals Multicellular Ecosystem of Nucleus Pulposus during Degeneration Progression. Advanced science (Weinheim, Baden-Wurttemberg, Germany) 2021 (PMID 34825784)
